# CoA-transferase activity

Organism: Candidozyma auris
Source: Gene Ontology annotations
Aspect: molecular function
Evidence codes: IEA electronic annotation

Catalysis of the transfer of a coenzyme A (CoA) group from one compound (donor) to another (acceptor).

Genes annotated directly (1):
- B9J08_004702: enables, IEA

Identifier: GO:0008410
Parent terms: is a transferase activity, transferring sulphur-containing groups
